Organism: Homo sapiens
Source: Harmonizome dataset DISEASES Text-mining Gene-Disease Association Evidence Scores 2025
Set type: disease
Association: gene-disease associations from automated text-mining of biomedical literature
Measurement: association by text-mining

Genes (2270):
ATAD1, IFNG, CD4, G6PD, CD8A, DHFR, TNF, ERV3-1, ERVFRD-1, ERVW-1, IL10, H6PD, ACKR1, DHFR2, IL6, CD36, SCARB2, SCARB1, ALB, IL1B, ICAM1, IL4, IL2, TLR4, PROCR,
TLR9, DNAAF2, GYPA, DHPS, KDR, CRP, TFRC, TLR2, ACE2, HBB, DNAJC5, TLR7, CXCL10, NSL1, IL17A, DHODH, GPT, IL1A, HP, GYPB, HAMP, ITGAX, HPGDS, TGFB1, CXCL8,
CYP2D6, HBE1, IFNA1, MYD88, CCL2, HSPA4, PRF1, CCR5, CMC2, FCGR3A, IL5, FCGR3B, PPIG, BSG, TBX21, IL13, CD27, GYPC, CD40, CXCR3, CSF2, HMOX1, IL18, ORM2, TLR3,
PXDN, PXDNL, CCL3, CD86, FOXP3, ORM1, FYB1, CD40LG, CYP3A4, FCGR2A, RPS7, CCL4, IFNB1, CCL5, ITIH4, CD80, PTPRC, CD69, TBL1X, CD19, INS, SUB1, SELL, VCAM1, ITGAM,
VWF, CSE1L, GZMB, GYPE, NFKB1, GAPDH, TLR1, AKT1, LEO1, SELE, HPX, HSP90AA1, ACE, CXCL9, CASP3, C3, EPB41, SLCO6A1, CR2, TMPRSS2, CXCR5, CTSL, CTRB2, TLR5, IL15,
CTRB1, EPO, SARS1, TXN, SENP7, LMLN, UBP1, FCGR2B, FCRL4, CYP2B6, CCR7, SELP, MTOR, SARS2, HLA-B, IL7, CD44, CTRL, TP53, F3, IRF3, ANGPT2, ATP2B4, ACHE, PIK3CG,
RHD, BCL2, IL7R, ACTB, PIK3CD, HSP90AB1, STAT3, HLA-A, CASP1, MYC, PIK3CB, LAMP1, CYP2C8, XPO1, TLR6, DNAH8, TLR8, CYCS, CTSS, CD38, JUN, PIK3CA, CD28, H2BC21, CD2,
RHCE, STAT1, FCRL5, FREM3, CD209, ANXA5, CD55, GOLPH3, LTA, LTF, TIRAP, CSF3, AKR1C2, CALM3, CD1D, IFNAR1, CR1, APOL1, FGD3, FURIN, ITGAL, KCNH2, DNAJB1, PF4, CTLA4,
GNLY, MIF, CD81, CALML3, NLRP3, CALML5, MYH14, CALML4, CALML6, CTSB, HBD, NOS2, HLA-DRB1, TPT1, THBD, PARS2, IFIH1, FCGR1A, FGD1, CHIT1, F2, IRF7, CXCR4, GPT2, EGF,
SYK, ICOS, ANGPT1, IL22, CYP2C19, MB, ABCB1, CXCL1, LAG3, KLRG1, MMP9, MST1R, NANP, CYP1A2, PRDM1, PGLYRP1, GATA1, CYP2C9, IL9, FASLG, CD274, GOLGA4, MAF, CCR2, FCGRT,
CD163, ARG1, PTGS2, PECAM1, TYMS, SLC11A1, ANXA4, TPPP, EEF1A1, FAS, FDPS, IL3, MBL2, MORN1, GABARAPL2, IL33, GSR, EMP1, LILRB1, IFNA2, SLC4A1, GPX5, GPX3, ITGAE, GPX2,
GPX8, AGT, RAP2A, C4A, AICDA, GABARAPL1, GPX6, GPX7, SENP8, TNFSF13B, ITGA4, HAVCR2, CLEC7A, BCL6, PPARG, HLA-C, AWAT2, CGAS, TNFRSF1A, KNG1, IRF1, BCR, ADAMTS13, IDO1, ANPEP,
HBA2, NCAM1, MPO, FN1, SIGLEC1, SRC, CBS, LOC102723407, CHIA, KDELR1, PKM, CASP8, LY75-CD302, FRRS1L, LY75, SDC1, HSPD1, NFKBIA, REN, HIF1A, ITGB2, APP, SH2D3A, CD276, PPP1CA,
GGPS1, APOE, HPRT1, HDAC9, BAX, PIK3C3, RHAG, ARG2, CXCR6, CYP51A1, GATB, SERPIND1, C1QBP, CYP2A6, LY96, NMT1, CD59, CCRL2, C4B, TAAR1, UPRT, H3-4, CTSD, FAM53B, TNFRSF1B,
CCR6, AARS1, H3-5, FGD4, ADCY10, MAPK3, BECN1, H3-3B, EGFR, H3C12, H3C13, IFNGR1, H2AC18, HMGCR, CCL11, TEK, AIM2, ATG5, ENTPD1, LCN2, BTN3A1, PIEZO1, H2AC20, HPSE2, AOC3,
CD1C, NOD2, PGD, HTN3, IFNA17, MAVS, CD34, PYDC1, ANK1, TMEM115, CASP9, TLR10, TBK1, FXYD1, IL27RA, HMGB1, ID2, CSF1, C5AR1, LAIR1, VWA1, IL1R1, CD47, BST2, PLG,
COQ2, H2AZ1, PKLR, TPI1, PDCD1, SLC24A5, KLRD1, ATG7, IL2RA, CLEC9A, SPAG6, LGALS4, BCL2L1, SALL1, HBA1, MOGS, RAG1, PRKACG, PRKACA, CXCL2, EEF1A2, PRKACB, GLRX, FCN2, THBS1,
FOS, PFN4, PFN3, CFP, CA1, CX3CR1, NFE2L2, ELANE, IDO2, DPP4, CXCL12, ICAM4, CD68, IL4R, EEF2, ATP4A, EPRS1, ERMAP, IFNA8, ATP12A, HSPA1B, ITGA2B, CYP3A5, JAK2, EIF2AK2,
RAB5A, IFNA13, HM13, CCL20, CXCL11, CORO7-PAM16, ENPEP, IFNA4, NME2, IFNA14, IFNA6, SPAG17, IFNA16, FCER1G, PCSK6, RAG2, IFNA5, ERBB2, IFNA21, IFNA7, IFNA10, BCHE, INHA, SH2D3C, PRDX2,
CAMP, PF4V1, MAPT, ESR1, SIRT1, STAT6, KIR3DL1, ULK1, IL10RA, CTNNB1, BTN1A1, STAT2, NEK4, TXNRD3, KEAP1, KLRC1, OXT, ENTPD8, NELFCD, OCLN, KLRK1, PRKG1, CYBB, TRAF6, FGD5,
ID1, CD83, CD99, NCR1, ABCG2, ENG, GATA3, FECH, FCRLA, ADD2, AHR, MGAM, ENTPD3, CYB5A, DMTN, TMSB10, SP3, GTPBP1, CKM, SLC11A2, HSPA5, CLEC4E, IRAK1, NOS3, CD46,
CKMT1B, SIRPA, HSPA1A, TNFRSF4, TARS3, TJP1, KIR2DL1, CKB, CKMT2, SLC35A2, KLRC2, CRPPA, MME, EIF2S1, MYB, EOMES, PDCD1LG2, EBNA1BP2, CDH5, ATG3, NCR3, IGF1, H4C6, B2M, MRC1,
HLA-G, H4C7, ANXA8, XDH, BTN2A1, BACE1, PFN1, LOC102723996, CA2, CXCL13, AAK1, IRF4, LAP3, BTNL8, ADI1, MAGEH1, CREM, GSK3B, CNGB1, LCN8, HLA-E, KAT2A, ISG15, FDFT1, IL16,
B3GAT1, TFAP2A, KRT76, PRSS57, CALR, DHX9, REXO2, HLA-DQB1, ALAD, TREM1, UGT2B7, FUT2, PLAT, DICER1, CD9, TRPA1, EDNRB, SERPINA1, LINS1, CXCR2, ADA, GZMA, JAK1, EDN1, AMY2A,
CISH, MAOA, FTH1, PTGS1, BTN3A3, CYB5B, KAT2B, MAPK1, BTN2A2, LEP, SUCO, SI, SELPLG, CCL21, STOM, BTNL9, MPPE1, REL, LYN, NMT2, MAP1LC3B, TCF20, TARS1, ICAM3, SLC2A1,
MAPK8, GP2, PRDX6, CPB1, SHLD1, SIRT2, SQSTM1, CD3E, BTNL3, ALDH18A1, ALPP, IL2RB, TCP1, LY6G6D, MYOM2, LOX, ODC1, CCR1, TARS2, TNFSF10, DHX58, RPS10, PARL, ACKR2, MMP2,
CD200, GOT2, ART5, MARVELD3, NT5E, ABCA1, CX3CL1, IL12RB1, CCNL2, LGALS9, TYRP1, CD5, FLT3LG, CYP1A1, GLB1, IL6R, SPI1, FGD6, BTN3A2, NOD1, NCOR2, ICOSLG, DUOX1, LCK, SOCS3,
RELA, PI4KB, PARP1, GSTM1, GPX4, ITGB3, SOCS1, SPTA1, NLRC4, PRTN3, ADSL, CDC42, HSD17B8, MX1, CD63, RAB11A, STAT5A, VTN, TMEM37, TNFRSF10A, ALPI, LRP1, SLC40A1, CARD9, A2M,
PSMB9, AGO2, IL12RB2, HBG1, ALPG, BTLA, IFITM3, ATM, ADAM17, AGO1, NR1I2, XIAP, STAT4, UGT1A9, IRF8, BCL2L11, STAT5B, RAD51, P4HB, TRPV1, WIPI1, SOX3, CCND1, HLA-DQA1, SEC14L2,
CD160, CTSG, PPIA, ALPL, NFYB, ATG12, IRAK4, CADM1, IFNAR2, PANK1, SMIM1, GP1BA, MCL1, TRAF3, CDH1, CCL19, BIRC5, TNFRSF18, ITGA2, TIMP1, HFE, SERPINE1, PTEN, CDK2, CD74,
HMOX2, TTR, GCH1, SPN, APOA1, BDNF, HMGA1, CREB1, PPA1, SERPINC1, BLVRA, KIT, CXCL16, RPS6KB1, FCAR, CDK2AP1, PLAU, CETN1, S1PR1, CD24, TXN2, CLDN5, TYR, ACO1, TMPRSS11D,
CA3, RARS2, LARS1, INAFM1, PPBP, FGF2, IKBKB, ADD1, SASS6, CTSC, IL3RA, AMY2B, CLEC4C, DOHH, CD70, KIR2DL3, AMY1B, CDK1, ABCB4, PNP, ABL1, IGLL5, UGT1A4, CCK, IL1RN,
TNFRSF9, ALOX5, ABCB6, EIF2AK4, TRIM5, GEMIN6, CA14, IFNL3, GSN, FLT1, ID3, BTK, KITLG, MCCC1, CCR9, CDR2, DUSP5, KARS1, ANKRD49, CFH, CRYZ, HSPB6, PPEF1, UGT1A6, DIABLO,
CLPB, IARS2, F11R, HSPA8, KRAS, LAGE3, HSP90B1, CCL3L1, NLRP1, SCIN, AQP3, ADD3, DUSP1, CLEC6A, TYK2, CD22, UGT1A8, CLU, CAMK4, GCG, NOTCH1, PHGDH, GPI, CCL7, HBG2,
KIR2DL4, PIK3C2A, KIF22, TNFRSF13C, EIF2AK3, XCR1, OAS1, HLA-DPB1, UGT1A1, CYB5R3, CDIPT, HDAC1, SHMT2, LGALS3, SNCA, NQO2, CENPA, CCR3, PLA2G2A, FCN1, CLEC4M, PSMD5, KEL, ESAM, GNG8,
SERPINA3, AVP, MAPK14, IL17F, PMVK, AGTR1, UGT1A7, CLEC4A, DHX16, TIGIT, CSF1R, C1R, AQP9, LTBR, ABCC1, HRH1, SHMT1, PANX1, ARRB1, SPP1, PGF, UGT1A10, MAOB, SPTB, SLAMF1,
MASP1, SOD1, CFTR, DDX6, FOXO3, HBS1L, LTB, CCL17, HAVCR1, CP, IARS1, GP6, NFS1, PLP1, POU2F3, HDAC2, KLRB1, C1S, ALDH7A1, PIWIL1, NRP1, MYBPH, HLA-DRB5, GFM1, CYP2E1,
PPARA, LAMP2, AMBP, IL21R, MUC1, C3AR1, PSEN2, CD207, TK2, ACO2, FCN3, PIWIL4, LDHAL6A, POR, CAV1, IL2RG, JAK3, IRF9, CEACAM8, F2R, HLA-DPA1, SENP6, CD1B, TNFRSF13B, RIPK1,
DYNLL1, LOC112694756, ARRB2, IFIT1, KCNA3, RHOA, NQO1, FYN, OXSM, MMP8, CA4, SCAI, SENP3, BCL11A, HMBS, EPOR, TNFSF11, TMPRSS6, PPCS, BACH2, TNFRSF25, DSCAM, IFIT3, IFI16, OSTF1,
PIKFYVE, SEMA7A, CCL8, CHUK, FUT4, IMPDH2, TSLP, FLVCR1, MX2, HGF, PLEK, AGBL1, REPIN1, LDHAL6B, CAMK2G, NR1I3, SLC38A3, CXCL5, MAP1A, PCNA, CA5B, XBP1, VPS45, TAC1, FOXO1,
SERPINF2, SERPING1, VNN1, APOB, ATG16L1, LILRB2, SAA1, LGALS9B, HEBP2, ROM1, SURF4, CLDN1, COASY, IKBKG, LGALS9C, XRCC5, MRPS7, AGER, GPKOW, YARS2, TBX1, THPO, C12orf75, EIF4A1, LDLR,
CA5A, PI3, MMP10, DNTT, PTPN1, ZNF683, HPR, NGF, FGF7, EIF4A2, CAPN1, CA13, YARS1, SLC2A4, CDH17, POFUT2, G6PC2, LARS2, RPAP3, FCER2, S100B, H1-0, POMC, C5, MICB,
BATF, CDK4, RB1CC1, SEC61A1, FKBP1A, IKBKE, PSMB8, SP100, EID1, CTSK, CA8, OAS2, ABCC2, IFIT2, BLNK, IFNGR2, RAPGEF3, PRNP, NLRP12, HABP2, LIPK, CLPP, CIITA, RPL4, KLF2,
ALG11, C1QB, WARS1, MT1E, CD58, LUM, TFAP2C, MDM2, CEPT1, FAH, PHF12, OCA2, IRF5, EPHA2, ITGA1, MORC1, CXCR1, KLK3, EEA1, NPC1, RAPGEF4, JCHAIN, PLEK2, THBS2, P2RX7,
CASP7, HSPA2, AGTR2, EIF4E, GUSB, CA7, MMP3, RRAD, TNFRSF14, GSDMD, TUBA4A, PDXK, COA7, PTAFR, PTGDR, CD226, ATG4B, LBP, LRR1, TNFRSF10B, ATG14, UNC93B1, PSMA7, CDKN2A, ICAM2,
APOA5, DHX15, SRSF1, HBQ1, APOBEC3G, TYROBP, RNASEL, EDAR, TIMD4, TXNL4B, SAA2, RSAD2, LDHC, AOX1, HAP1, FLVCR2, G6PC3, CPSF3, IFNL1, PTPN11, ADCY9, CYP2C18, SLC44A4, PDE6B, APAF1,
RHO, PANX2, AIF1, PGK2, BAG1, CCNB1, BATF3, ERCC6, PNLIP, CFB, FLT3, ADGRL3, HTN1, ZBTB32, HBEGF, TBP, CD72, INSR, ATG13, IDI1, BRAF, UMPS, LDHA, VDAC1, DROSHA,
SLC29A1, NPPB, DUOX2, CES1, LIPJ, DNMT1, RPL6, MAPK15, CENPV, EXO1, SLC45A2, PABPC1, MMP1, FGF10, TCF15, PPP3R1, CCL22, STING1, PLCG2, NOS1, YME1L1, TFR2, MAP2K1, CCL1, RTN4IP1,
ALAS2, TRIM21, RAB5B, HLA-DMA, AR, SCGB1D2, ARHGEF6, TNFRSF8, METAP2, PCSK9, CA6, SLC5A7, NKRF, USP1, PADI4, FDXR, ZDHHC4, SLPI, METAP1, CHI3L1, TXK, FGF9, FGF4, PIGK, TPP2,
HAO1, PIGR, ESR2, FADD, PGK1, KIR3DL2, CD82, THY1, PPP1CB, RACK1, NOX5, CCNA2, IRGM, ARL6IP4, CD33, PLK1, MARS1, RARS1, AQP7, IREB2, HJV, WDR7, HSPB3, STK35, CD300C,
ITGB1, VNN2, FGF16, TNFSF4, AASDHPPT, PRKDC, XCL1, IL15RA, IL33R, CYBRD1, ENO1, MBP, GPR183, IL23R, ANK2, TNFRSF17, CTAG1B, RAB6A, CXCL3, PPARGC1A, GMPS, RORC, ANXA2, SNAI1, DEFB103A,
SOD2, ESX1, IDH1, ADIPOQ, NFATC1, OPRM1, FGF3, CA12, GAK, MATK, MAPRE3, MYH9, FCRL3, ALDH1A1, CDKN1A, MAP1LC3A, TXNRD1, RELB, ESCO1, AHCY, FGF22, HAAO, CLEC1B, FGF17, FGF8,
FGF5, VCL, TAPBP, ESCO2, TICAM1, ACOD1, ENTPD2, KCNF1, NFYC, FGF18, FGF20, KAT6A, IFI30, BTNL2, FGF6, CLDN7, MASP2, GLS2, CETN2, EPCAM, PDLIM7, GBP2, MXRA8, AXL, PIK3R4,
VCX, RHOBTB2, HSPE1, STEAP3, TERT, CD7, BRCA1, MARS2, HDAC6, CCDC88B, TSPO, H1-1, B3GAT2, FTL, R3HCC1L, DERL1, KLF1, THOC3, CS, PRDX1, ZUP1, PCSK5, DNA2, IL18R1, ITPR1,
HPSE, CD1E, GZMM, HLA-DQA2, KCNN3, HSPB1, CD6, TFPI, NUCB1, SLC6A20, TMPRSS15, NOG, CPOX, RTP4, TOP2A, ALK, OLR1, RPL32, TCHP, ADRB2, CA9, SMPD1, MAP1S, AQP2, SLCO1B1,
DDX39B, CHD7, F7, CFL1, IDI2, F9, EGR1, PLAUR, CD1A, ALOX15, ASZ1, STMN1, GFAP, PAICS, ELN, CD151, TUBA3D, ATP7A, CLEC4D, BPGM, TNFRSF11A, CCNA1, NAALADL1, PTK2, DEFB4A,
CNOT1, RIPK3, NR3C1, TCF7, MDFIC, CNR2, DNPEP, TUB, RRM1, CD247, DDX53, MOG, ENO2, HEBP1, SLC7A11, AQP1, IL27, KMO, NCR2, CNR1, LPO, IL17RA, TCF3, IFITM1, NEK2,
ECE1, PIGA, SPIC, CEACAM5, OAS3, MAP1B, ACKR4, RNASE3, ACSS2, SMAD2, POLI, SIGLEC6, IFNL2, HTRA1, CHKA, ACSS1, APEH, KCNN4, APOH, EPAS1, EP300, EPB42, ITPR3, USP18, HARS2,
HCFC2, NFE2, S100A8, DCN, C6orf15, IL18BP, DNASE1, TFEB, MRGPRD, SMAD3, F10, PAEP, MMP13, TNFAIP3, HNF4A, IDH2, F8, GABBR1, PRSS1, TPM3, SAG, ITGAD, UQCRFS1, MAL2, SLC10A1,
POTEF, AFP, CD79A, MRPL58, PPT1, FABP1, TECR, DDIT3, XRCC6, SST, NPPA, CYB5R1, NKG7, ZDHHC2, HLA-DRA, SLCO1A2, DUT, GLS, OAT, NCOA4, MSR1, EPS15, SPHK1, ERAP1, SLC3A2,
FPGS, MTR, RBM8A, FABP2, CST3, GATA2, DEFB130A, PRKCA, OGA, CYB5R5, CFHR1, PDGFRB, ANK3, STUB1, NARS1, SDHC, WAS, RPTOR, SRM, ITGAV, PLP2, PICALM, VCP, HRH2, PRSS3,
EIF5A, LIF, CYP19A1, TFDP3, TMC6, S100A9, GJD2, UVRAG, PTS, SCD, NOX4, AHSA1, INSM2, SRI, CDK7, H2AX, ALAS1, TDO2, CIDEB, PMAIP1, ZAP70, ANOS1, HDAC8, CLK3, NR4A1,
PSMB10, GRPEL1, LY86, ANKMY1, TPK1, NTRK1, SEC13, NCF1, PYCARD, PEG3, RET, TUBB, SERPINH1, MARCHF1, HAGH, CFLAR, ATF6, ATG10, PLCG1, RETNLB, TANK, UBA52, NGB, EGFL8, ACSL4,
SPO11, KRT75, MYOF, TG, CANX, A1BG, EHMT2, RPS17, DEFB1, QARS1, HLA-F, MAPK11, IFNK, RPL19, PPOX, GPR17, RHBDL3, ATG101, IGF1R, CD93, ERAP2, RAC2, SUCLG1, SCGB1D4, DACT1,
IFNE, CLEC12A, PDC, H2BC5, PRDX5, TMBIM4, FGF13, LPL, CYP1B1, UGT1A3, IRF2, SLC25A37, ETS1, CYB5R4, TOP1, HSPB2, NEK1, MMUT, CMA1, GABARAP, KCNJ11, PDE5A, TMEM11, GK2, CLTCL1,
COMP, CLTC, PIGC, NFKB2, SPARC, MPG, TNNI3, TNFRSF11B, H1-5, MCM6, STIP1, NEDD8, SLC26A3, SLC48A1, AURKB, CYB5R2, ADAM10, NDC80, MEFV, SAMHD1, XPR1, HDAC3, AGFG1, GBP1, RPL23A,
HTT, MARCO, TRIM25, PTH, PRL, PPARD, CFL2, ADORA2A, GSTP1, MLKL, OSBPL2, MGLL, GC, PLPBP, KLF4, TRAF2, IFI6, UGT2B17, DR1, PPP1R7, AIFM2, TXNDC9, EZR, PAX5, IZUMO1R,
NBR1, CD48, NAT2, ERN1, FGB, FOLR2, CDK5, PDS5B, KLKB1, BCAM, MET, MAPK12, NCF2, BIRC2, SHH, SPINK1, PANK3, SLC46A1, FEN1, COCH, INPP5D, RETN, PON1, PGR, GLYATL1,
PRPF40A, FOLR3, ZFYVE1, ARF6, RUNX1, VAV1, UROD, TCHH, PRDM6, C1QA, FAM162A, SCD5, HCK, GJA1, SLC25A18, EIF4EBP1, RNASE2, TRPC6, IRAK3, SH2B3, TRDMT1, TIMP2, CTTNBP2, NR3C2, IL18RAP,
P2RY12, EBF1, KCNG1, POU5F1, SMAD4, RPS6KA1, ADK, SORT1, BMP6, ATP5IF1, OXA1L, H2BC12, RIPK2, MYO1B, BNIP3, ADORA2B, PTPN22, SULT1A4, MAP3K7, GLUL, FGA, AADAT, MAPK13, C5AR2, PMEL,
CRY2, SULT1A3, OASL, TMOD1, CYP24A1, CTCF, CYGB, NUCLEOLIN, SLC9A1, IL11, IL1R2, CD248, MTHFR, E2F1, CHEK1, IL19, HBZ, ATF4, MILR1, MAGEA3, UCHL1, TSC2, LGALS2, SLC39A8, TSG101,
MAP2K3, CLEC5A, SCN5A, MRC2, MIOS, RRM2, MS4A1, ICMT, BNIP3L, C9, CHM, TRADD, GDF15, FBL, MTX2, TMOD4, ADH1A, FKBP2, H2BC4, GK, NEB, EIF4G1, MSN, PIGB, H2BC1,
FGR, BDKRB2, IL21, SH2D1A, CEBPA, TNFSF9, BIRC3, CUL3, CD79B, SULT1B1, SLC17A1, CES2, TRPM8, ADAR, PVR, LITAF, TICAM2, MYL1, NUTF2, CALCOCO2, HK1, IFI44, IRS1, SLC5A1, TSPAN16,
TGFA, SKP1, UGT1A5, FAM234A, C8A, SREBF1, GPR132, RUBCN, NRG1, TGFB2, PANK2, ERICH2, FABP4, SOX2, ZDHHC3, LGMN, SULT1C3, ATF3, ISG20, MVK, CDH2, SHKBP1, FLOT1, DNM1L, COL18A1,
CCL24, VSIG4, PDF, CDC20, PLA2G10, FPR2, UGT2B4, UGT2B10, TOP2B, HDC, PSMD2, CEBPB, SGK1, ADCY4, LGALS8, ETFA, UBE2N, PPIF, OSM, CLPX, SLC1A5, FCER1A, NAIP, VKORC1, CCN2,
TTC1, CASP5, NCF4, SLC6A4, TMEM97, UGT2B28, IL10RB, RNASE1, GCLC, ASGR1, CASP4, GGA1, BACE2, PTX3, PPP3CA, IGBP1, PDPN, CSNK2A1, GABBR2, A4GALT, C4BPB, LPCAT3, NTSR1, DHDH, CEMP1,
GALK1, DNAJB9, HRAS, AGL, MTX1, HK2, GZMK, PDE4A, AKR1B1, ULK2, GAN, ADM, ZNF224, PAH, ABCG1, EGLN1, GGT1, TH, CCL18, SULT1C4, CGA, UNK, GPHN, RPS6KB2, NR1H4,
CRY1, AURKA, CD177, TGM2, AHSP, TRAT1, PINK1, PSEN1, DBT, TREM2, PIGQ, PPIB, IGF2, SPECC1, PIGG, DEFA1B, AREG, WIPI2, PTGFRN, NARS2, CD8B, H2BC3, SMPD2, KRTAP16-1, SRPK1,
IGFBP1, LYVE1, TAB2, CYP3A7, LY6E, KIR3DL3, CSNK2A2, HRH3, MUC5B, TUBE1, TBX22, NXT2, DMC1, H2BC9, SUCLG2, GRB2, FAAH, TCN2, NISCH, SCN2A, CDC37, SERPINA6, CD101, PLA2G15, FMN1,
SLC2A2, STK11, ACR, TOLLIP, SPON1, CDK6, SOCS2, STAG1, RAD50, RBPJ, UGT2B11, RABIF, BLVRB, PANX3, ZNF77, TNFSF15, CDA, CD244, TTN, ARHGDIA, ACTA1, SMARCA1, OSGEP, CCL25, FOLH1,
TRPV4, LRP2, PREP, NLRP6, C1QC, HS3ST3A1, CDC50B, RBP4, MAPK9, IL32, CD3G, GRPR, DUSP12, UGT2A3, H2BC11, H2BC18, RPL5, NEFL, CORO1A, PAF1, LYZ, UROS, ATG4C, SLC9C1, IGLL1,
CD200R1, BHLHE40, LHCGR, ARF1, H2BW2, TYRO3, CETP, CNDP2, EMB, COL1A1, PROM1, MCF2, PMCH, FCAMR, SERPINA5, GP9, NLRC5, SMAD7, IL31, FABP3, DENND2B, IL24, PDZD4, DDX41, CD14,
RUNX3, BCKDHA, PFAS, PTGES, ITFG1, SERPINB1, EPHB2, FOLR1, UGT2A2, ENY2, PTK2B, SFTPA1, MMP12, RASA1, BCL10, TOMM40, GALE, CYP27B1, BMP4, H2BC17, UGT2B15, MCOLN1, LAX1, LRBA, ZBTB16,
VIM, H2BC15, ART4, EPHA1, CDKN3, ASPG, S1PR2, H2BW1, NR4A2, PIGL, EPX, ATP1A1, GNRH1, SDHAF3, ABCB11, KPNA1, ARL14, GSK3A, PRSS2, IFI27, CAD, PML, GPR55, GCAT, SUMO1,
AFF2, KYNU, BRCA2, EFNA5, RPS6, AFDN, PLA2G2D, UBE2K, B4GALNT2, SETD1A, CYP26A1, SLC6A6, ZBTB22, NRL, H2BC13, CLEC4G, EEF1B2, H2BC14, DEK, MMP7, GUK1, NR0B2, TXNIP, SIRT3, VPS4A,
FCMR, SORBS1, TBPL1, CYBA, SLC39A14, MTX3, SIDT1, CSF2RB, DES, SLC5A2, ABCC11, C4BPA, LSP1, DCP2, APOBEC3B, IGSF8, RPS19, HTR1A, APRT, SMN1, DBI, MCM4, EN2, ACTG1, HNF1A,
PRKN, KLK11, ABCC8, DDX3X, YWHAZ, FOSL1, ACP5, MC1R, DLD, SLC16A4, PPP1CC, SFTPA2, NR1D1, TGFB3, SLC16A3, CASP2, CARS1, CCR8, RPL3, GBE1, NFIL3, SPPL3, FHDC1, UBC, MPP1,
SIGLEC5, PTMA, ADSS1, SLCO2B1, EDNRA, NANOG, CD53, FLNA, CCR10, NEK3, MRGPRX1, MAPK7, SRGN, CEBPD, ASPN, APEX1, HACD1, WDR11, GP5, DNAJA1, TTPA, GHRL, SPTAN1, ERF, F5,
HNMT, ITGB7, PGM1, TLN1, ZNF569, ITK, DEFB4B, SRCAP, SDHB, NPY, ABCG4, ZNF740, RARA, HDAC11, IL6ST, PRKCZ, CACNA1C, ZDHHC7, GBP5, EZH2, RAF1, TAS2R39, CDC6, RPS3, P2RX1,
CHML, UBA3, IFI44L, VPS18, PRH2, RPL8, ATP1A4, SFTPD, PGP, RNGTT, SH2D1B, BRD4, A3GALT2, SDHA, APOBEC3A, COPS5, AK2, RHEB, MINK1, GLIS3, ACTC1, FOSB, SPHK2, CTSE, MPL,
CCND3, SEC11C, PYGL, POLR2A, CREBBP, LBR, LSM14A, RPS5, KCNH6, ANXA1, AZU1, IL4I1, OXR1, CD84, TKT, ESD, MCEE, HRH4, ZNF436, PSAPL1

Set: Malaria
A protozoan disease caused in humans by four species of the PLASMODIUM genus: PLASMODIUM FALCIPARUM; PLASMODIUM VIVAX; PLASMODIUM OVALE; and PLASMODIUM MALARIAE; and transmitted by the bite of an infected female mosquito of the genus ANOPHELES. Malaria is endemic in parts of Asia, Africa, Central and South America, Oceania, and certain Caribbean islands. It is characterized by extreme exhaustion associated with paroxysms of high FEVER; SWEATING; shaking CHILLS; and ANEMIA. Malaria in ANIMALS is caused by other species of plasmodia.. Malaria is a parasitic disease characterized as a vector-borne arthropod infectious acute or chronic disease caused by the presence of sporozoan parasites of the genus Plasmodium in the red blood cells, transmitted from an infected to an uninfected individual by the bite of anopheline mosquitoes, and characterized by periodic attacks of chills and fever that coincide with mass destruction of blood cells and the release of toxic substances by the parasite at the end of each reproductive cycle. Occurrance is widespread in tropical and subtropical regions, including parts of the Americas, Asia, and Africa.|A protozoan infection caused by the genus Plasmodium. There are four species of Plasmodium that can infect humans: Plasmodium falciparum, vivax, ovale, and malariae. It is transmitted to humans by infected mosquitoes. Signs and symptoms include paroxysmal high fever, sweating, chills, and anemia.|An Aconoidasida infectious disease characterized as a vector-borne infectious disease caused by the presence of protozoan parasites of the genus Plasmodium in the red blood cells, transmitted from an infected to an uninfected individual by the bite of anopheline mosquitoes, and characterized by periodic attacks of chills and fever that coincide with mass destruction of blood cells and the release of toxic substances by the parasite at the end of each reproductive cycle. (Experimental Factor Ontology, EFO_0001068)
